Gene set: GOMF_PHOSPHOLIPID_TRANSFER_ACTIVITY
Species: Mus musculus
Database: MSigDB 2026.2.Mm, GO molecular function
Description: phospholipid transfer activity
Exact source: GO:0120014

Members (34):
Tmem63b, Gltpd2, Prelid1, Esyt1, Pltp, Vps13a, Prelid2, Osbpl6, Scp2, Prelid3b, Osbpl5, Osbpl10, Stard7, Pitpnc1, Prelid3a, Pitpnm1, Abca1, Bltp1, Osbpl8, Abca3, Pitpna, Abca7, Cptp, Mttp, Plekha8,
Osbp, Vps13c, Gltp, Osbpl11, Osbpl9, Vat1, Nme4, Triap1, Pitpnb
